negative regulation of collagen catabolic process (GO:0010711)
Homo sapiens, miEAA, GO Annotations indirect mature

microRNAs (13):
- hsa-miR-4303
- hsa-miR-6809-3p
- hsa-miR-6833-3p
- hsa-miR-4753-3p
- hsa-miR-6817-3p
- hsa-miR-148a-5p
- hsa-miR-26b-5p
- hsa-miR-4768-5p
- hsa-miR-130b-5p
- hsa-miR-6873-3p
- hsa-miR-4762-3p
- hsa-miR-7110-3p
- hsa-miR-335-5p
